Fish-Eye Disease
Homo sapiens, DisGeNET, all sources

UMLS: C0342895
Class: Disease or Syndrome

Score 0.3 or more (1):
LCAT

Score 0.1 to 0.3 (1):
SLC12A4

Score below 0.1, mostly text-mined (17):
- TCF4 (transcription factor 4)
- APOA1 (apolipoprotein A1)
- CLU (clusterin)
- GPR162 (G protein-coupled receptor 162)
- APOA2 (apolipoprotein A2)
- APOB (apolipoprotein B)
- BRCA1 (BRCA1 DNA repair associated)
- CAD (carbamoyl-phosphate synthetase 2, aspartate transcarbamylase, and dihydroorotase)
- COL8A2 (collagen type VIII alpha 2 chain)
- CSN3 (casein kappa)
- GPT (glutamic--pyruvic transaminase)
- IRS1 (insulin receptor substrate 1)
- PITX2 (paired like homeodomain 2)
- PTPRG (protein tyrosine phosphatase receptor type G)
- ZEB1 (zinc finger E-box binding homeobox 1)
- TGFBI (transforming growth factor beta induced)
- LPAL2 (lipoprotein(a) like 2 (pseudogene))
